SGPL1
Homo sapiens, Harmonizome dataset Pathway Commons Protein-Protein Interactions

sphingosine-1-phosphate lyase 1.  (NCBI Entrez Gene Database, 8879)

Link: http://www.ncbi.nlm.nih.gov/gene/8879
Set type: interacting protein
Association: protein-protein associations from low-throughput or high-throughput protein-protein interaction data
Measurement: association by data aggregation

Genes (1308):
A1CF, AAK1, ABCC1, ABCD3, ABCF1, ABT1, ACACA, ACAD11, ACADVL, ACBD5, ACLY, ACOT9, ACOX1, ACP1, ACSL3, ACSL5, ACTB, ACTN4, ADAP1, ADD1, ADD3, AGBL1, AGPS, AHNAK, AIFM1,
AIMP1, AIMP2, AIP, AKAP1, AKAP8, AKT1, ALB, ALDH1B1, ALDH3A2, ALDOA, ALYREF, ANGPT2, ANKAR, ANKRD28, ANKRD44, ANKRD52, ANO5, ANP32A, ANXA1, ANXA2, AP1B1, AP2A1, AP2A2, AP2B1, AP2M1,
AP2S1, AP3S1, APEX1, API5, APOB, ARCN1, ARF3, ARF4, ARF5, ARF6, ARFGEF1, ARFGEF2, ARG1, ARHGAP1, ARHGAP8, ARHGEF2, ARL1, ARMC8, ARRB1, ASAH1, ASF1A, ASPH, ATAD3A, ATAD3B, ATIC,
ATP1A1, ATP2A2, ATP2A3, ATP2B1, ATP2B4, ATP5F1A, ATP5F1B, ATP5F1C, ATP5F1D, ATP5PB, ATP5PD, ATP5PF, ATP5PO, ATP6V1G2, ATXN10, AUH, AURKA, AURKB, AZI2, B3GAT3, BAIAP2, BCAP31, BCAS2, BCLAF1, BMP2K,
BMS1, BOLA2, BPNT1, BTRC, BUD23, BUD31, BYSL, BZW1, BZW2, C19orf53, C1QBP, CAB39, CAD, CALB1, CALCOCO2, CALM1, CALR, CALU, CAMK1D, CAMK2D, CAMK2G, CAMKK2, CANX, CAPRIN1, CAPZA1,
CAPZB, CAT, CAVIN1, CAVIN3, CCAR1, CCDC124, CCDC47, CCDC59, CCDC86, CCDC88C, CCT2, CCT3, CCT4, CCT5, CCT6A, CCT7, CCT8, CD9, CDC37, CDC42, CDC5L, CDH1, CDIPT, CDK1, CDK2AP1,
CDK3, CELF1, CENPV, CEP290, CFL1, CHCHD1, CHD3, CHERP, CHLSN, CHMP2A, CHMP4B, CHTF18, CIRBP, CKAP4, CKAP5, CKB, CKM, CKMT1A, CLIC1, CLPB, CLPTM1L, CLTC, CMAS, CNBP, CNN2,
CNNM3, CNOT9, CNP, CNTNAP1, CNTNAP2, COBLL1, COL17A1, COLGALT1, COPA, COPB1, COPB2, COPE, COXFA4, CPLX1, CPSF1, CPSF2, CPSF6, CPSF7, CPT1A, CRISPLD2, CRYBG1, CSDE1, CSE1L, CSNK2A1, CSNK2B,
CSTA, CSTF1, CSTF2, CSTF3, CTCF, CTNNA1, CTNNA2, CTNNB1, CTNND1, CUL1, CUL3, CWF19L1, CYB5R1, CYFIP1, CYTH1, CYTH2, CYTH3, DAGLB, DAP3, DARS1, DARS2, DAZAP1, DBR1, DCD, DDAH1,
DDB1, DDOST, DDR1, DDRGK1, DDX1, DDX17, DDX18, DDX20, DDX21, DDX23, DDX27, DDX28, DDX39B, DDX3X, DDX3Y, DDX42, DDX46, DDX47, DDX5, DDX50, DDX54, DDX55, DDX56, DDX6, DECR1,
DHCR24, DHCR7, DHRS2, DHX15, DHX16, DHX38, DHX9, DIAPH1, DIS3, DKC1, DLAT, DLST, DNAJA1, DNAJA2, DNAJB2, DNAJB6, DNAJB8, DNAJC10, DNAJC13, DNAJC9, DNM1, DNM2, DPY30, DPYSL2, DRC4,
DRG1, DSC1, DSG1, DSP, DSTN, DTD1, DTYMK, DUS3L, DUSP23, DYNC1H1, DYNC1I2, DYNC1LI1, DYNC1LI2, DYNLL1, ECH1, ECPAS, EEF1A1, EEF1B2, EEF1D, EEF1E1, EEF1G, EEF2, EFTUD2, EGFR, EHD1,
EHD4, EHHADH, EIF2AK2, EIF2S1, EIF2S2, EIF2S3, EIF3A, EIF3B, EIF3C, EIF3D, EIF3E, EIF3F, EIF3G, EIF3H, EIF3I, EIF3K, EIF3L, EIF3M, EIF4A1, EIF4B, EIF4E, EIF4G1, EIF4H, EIF5A, EIF5B,
ELAVL1, EMD, EMG1, EML4, ENO1, ENO3, EPB41L1, EPB41L2, EPCAM, EPPK1, EPRS1, ERAP1, ERBB2, ERC2, ERH, ERI1, ERRFI1, ESF1, ESRP2, ESYT1, ESYT2, ETHE1, EWSR1, EXOC1, EXOC4,
EXOSC10, EXOSC4, EXOSC5, EXOSC6, EZR, FAM120A, FANCI, FAR1, FAR2, FARP1, FASN, FASTKD2, FASTKD4, FBL, FBXO2, FBXO22, FBXW11, FDFT1, FEN1, FER, FGFBP1, FH, FIP1L1, FLG2, FLII,
FLNA, FLNB, FLNC, FMR1, FN1, FNTA, FSCN1, FUBP1, FUBP3, FUS, FXR1, FYCO1, G3BP1, G3BP2, G6PD, GAK, GANAB, GAPDH, GAR1, GCN1, GDI1, GDI2, GEMIN2, GEMIN4, GEMIN5,
GLMN, GNAI1, GNB1, GNB2, GNB3, GNB4, GNL2, GNL3, GNPAT, GOLGB1, GPATCH4, GPC4, GPKOW, GPRC5A, GRB10, GRB2, GRB7, GRSF1, GRWD1, GSK3A, GSK3B, GSN, GSTM1, GSTT1, GTF2B,
GTF2E2, GTF2I, GTF3C1, GTF3C2, GTF3C4, GTF3C5, GTPBP1, GTPBP10, GUF1, GUK1, GVINP1, GYS1, H1-0, H1-1, H1-10, H1-2, H1-3, H1-4, H1-5, H2AC1, H3-3A, H4C6, HACD3, HACL2, HADHA,
HADHB, HARS2, HBA2, HDAC6, HDLBP, HEXIM1, HEXIM2, HIRIP3, HKDC1, HLA-A, HLA-B, HLA-H, HM13, HMGB1, HMGB2, HMGB3, HNF4A, HNRNPA0, HNRNPA1, HNRNPA2B1, HNRNPA3, HNRNPAB, HNRNPC, HNRNPD, HNRNPDL,
HNRNPF, HNRNPH1, HNRNPH2, HNRNPH3, HNRNPK, HNRNPL, HNRNPLL, HNRNPM, HNRNPR, HNRNPU, HNRNPUL2, HP1BP3, HPSE, HRNR, HS2ST1, HSD17B12, HSD17B4, HSDL2, HSP90AA1, HSP90AB1, HSP90B1, HSPA1B, HSPA2, HSPA4, HSPA5,
HSPA6, HSPA8, HSPA9, HSPB1, HSPD1, HSPH1, HTATSF1, IARS1, IDS, IFI16, IGF2BP1, IGF2BP2, IGF2BP3, IGHG1, IK, IKBKE, ILF2, ILF3, IMP3, IMPDH2, IPO7, IPO9, IQCB1, IQGAP1, IQGAP3,
IRAK1, ITGA11, ITGA6, ITGB1, ITGB4, JUP, KARS1, KCTD12, KDELR2, KHDRBS1, KHSRP, KIF5B, KPNA2, KPNB1, KRAS, KRT1, KRT10, KRT13, KRT14, KRT15, KRT16, KRT17, KRT18, KRT19, KRT2,
KRT4, KRT5, KRT6A, KRT6B, KRT7, KRT77, KRT78, KRT8, KRT80, KRT9, KTN1, LAD1, LAMA5, LAMB2, LARP1, LARP4, LARP4B, LARS1, LBR, LDHA, LDHAL6A, LDHB, LGALS3, LGALS3BP, LGALS4,
LIG3, LIMA1, LIN28B, LIN7C, LLGL2, LOX, LPCAT2, LRPPRC, LRRC47, LRRC59, LSG1, LSM1, LSM14A, LSM14B, LSM2, LSM3, LSM6, LSM7, LTN1, LUC7L, LUC7L2, LUC7L3, LYAR, LYZ, MAG,
MAGT1, MAP1B, MAP3K11, MAP4, MAPK1, MAPK14, MAPK8, MAPRE1, MARCKS, MARCKSL1, MARK2, MARK3, MARK4, MARS1, MATR3, MAX, MBOAT7, MCM3, MCM4, MCM5, MDH1, MDN1, ME2, MED1, MELK,
MET, METTL16, MGME1, MGST1, MICU1, MICU2, MLEC, MOGS, MORF4L2, MPG, MPHOSPH10, MRE11, MRM1, MRPL11, MRPL12, MRPL15, MRPL16, MRPL18, MRPL22, MRPL40, MRPL41, MRPL48, MRPL9, MRPS11, MRPS12,
MRPS14, MRPS15, MRPS16, MRPS17, MRPS18B, MRPS18C, MRPS2, MRPS23, MRPS26, MRPS27, MRPS28, MRPS31, MRPS34, MRPS35, MRPS7, MRPS9, MSH2, MSH6, MSR1, MTDH, MTFMT, MTHFD1, MTREX, MVP, MX1,
MYBBP1A, MYC, MYH14, MYH9, MYL6, MYO18A, MYO1C, MYO1E, NAA15, NAA38, NACA, NAP1L1, NARS1, NARS2, NAT10, NCAPD3, NEDD8, NEFM, NELFA, NELFB, NELFCD, NELFE, NELL1, NFATC2IP, NIPSNAP1,
NIPSNAP2, NME1, NME2, NMT1, NOA1, NOB1, NOC2L, NOC3L, NOC4L, NOLC1, NOM1, NONO, NOP14, NOP16, NOP2, NOP53, NOP56, NOP9, NPC1, NPLOC4, NPM1, NQO2, NSDHL, NSF, NSUN2,
NSUN4, NTPCR, NUAK1, NUCLEOLIN, NUDT21, NUDT3, NUDT4, NUMA1, NUP188, NUSAP1, NXF1, OXCT1, P4HB, PABPC1, PABPC4, PABPN1, PAFAH1B1, PARP1, PBXIP1, PCBP1, PCBP2, PCP4, PCP4L1, PDCD2, PDF,
PDIA4, PDPK1, PDS5A, PDZD8, PEA15, PEBP1, PECR, PEG10, PEG3, PES1, PFDN2, PFKL, PFKP, PGAM1, PGD, PGK1, PHB1, PHB2, PHF5A, PHGDH, PHLDA1, PHLDB1, PIGK, PIGS, PIM1,
PIP4K2A, PIP4P1, PITPNB, PKDREJ, PKM, PKN1, PKN2, PKP2, PKP3, PLCD3, PLEC, PLEK2, PLK1, PLLP, PLOD1, PLOD3, PLRG1, PLS1, PNO1, PNPLA6, POLD1, POLD3, POLDIP3, POLR1A, POLR1C,
POLR1G, POLR2A, POLR2B, POLR2C, POLR2D, POLR2E, POLR2H, POLR2I, POLR3A, POLR3C, POLR3D, POLRMT, POP1, POP5, POTEE, PPIA, PPIG, PPIL4, PPL, PPP1CA, PPP1R10, PPP2CA, PPP2CB, PPP2R1A, PPP2R5E,
PPP3R1, PPP6C, PPP6R1, PRDX1, PREB, PRKAA1, PRKAA2, PRKAB1, PRKAB2, PRKACA, PRKAG1, PRKAG2, PRKCA, PRKCD, PRKCSH, PRKDC, PRMT1, PRP4K, PRPF19, PRPF3, PRPF31, PRPF4, PRPF6, PRPF8, PRRC2A,
PRRC2C, PSMA1, PSMA2, PSMA3, PSMA4, PSMA5, PSMA6, PSMA7, PSMB1, PSMB2, PSMB3, PSMB4, PSMB5, PSMB6, PSMB7, PSMC1, PSMC2, PSMC3, PSMC4, PSMC5, PSMC6, PSMD1, PSMD11, PSMD12, PSMD13,
PSMD2, PSMD3, PSMD4, PSPC1, PTBP1, PTBP3, PTCD3, PTGES2, PTK2B, PTPN11, PTPN9, PTPRD, PTPRF, PTRH2, PUF60, PUM3, PUS1, PUS7, PYCR3, QARS, QDPR, RAB11A, RAB14, RAB1A, RAB35,
RAB3C, RAB6A, RABL6, RAC2, RACK1, RALA, RALB, RAMAC, RAN, RANBP1, RANBP2, RANGAP1, RARS1, RARS2, RBBP4, RBBP7, RBM10, RBM12, RBM14, RBM15, RBM17, RBM19, RBM25, RBM26, RBM27,
RBM3, RBM39, RBM42, RBMX, RCC1, RCN2, RECQL, REPS1, RFC1, RFC2, RFC4, RHEB, RNH1, RNMT, RPL10, RPL10A, RPL11, RPL12, RPL13, RPL13A, RPL14, RPL15, RPL17, RPL18, RPL18A,
RPL19, RPL21, RPL22, RPL23, RPL23A, RPL24, RPL26, RPL26L1, RPL27, RPL27A, RPL3, RPL30, RPL31, RPL32, RPL35, RPL35A, RPL36, RPL36A, RPL37A, RPL38, RPL4, RPL5, RPL6, RPL7, RPL7A,
RPL8, RPLP0, RPLP1, RPLP2, RPN1, RPN2, RPP30, RPP38, RPS10, RPS11, RPS12, RPS13, RPS14, RPS15, RPS15A, RPS16, RPS17, RPS18, RPS19, RPS2, RPS20, RPS21, RPS23, RPS24, RPS25,
RPS26, RPS26P11, RPS27, RPS28, RPS29, RPS3, RPS3A, RPS4X, RPS4Y1, RPS4Y2, RPS5, RPS6, RPS6KA1, RPS6KA3, RPS6KA4, RPS6KA6, RPS7, RPS8, RPS9, RPSA, RPUSD2, RRAS, RRBP1, RRP12, RRS1,
RSL1D1, RTCA, RTCB, RTN3, RTN4, RTRAF, RUVBL1, RUVBL2, S100A10, S100A14, S100A16, S100A8, S100A9, SAFB2, SAR1A, SARNP, SART1, SCAF4, SCAMP3, SCCPDH, SCP2, SDAD1, SEC16A, SEC22B, SEC61A1,
SEPTIN11, SEPTIN2, SEPTIN7, SEPTIN9, SERAC1, SERBP1, SERPINB4, SERPINH1, SF3A1, SF3A2, SF3A3, SF3B1, SF3B2, SF3B3, SF3B4, SF3B5, SFN, SFPQ, SFXN1, SH3BGRL2, SHMT2, SIK2, SIK3, SKP1, SLC1A3,
SLC25A1, SLC25A24, SLC25A3, SLC25A5, SLC27A2, SLC27A4, SLC39A14, SLC39A7, SLC3A2, SLC5A3, SLC7A5, SLIRP, SLTM, SMARCC1, SMC4, SMN2, SMU1, SNAPIN, SND1, SNRNP200, SNRNP70, SNRPA, SNRPA1, SNRPB2, SNRPC,
SNRPD1, SNRPD2, SNRPD3, SNRPE, SNU13, SNX5, SOX15, SPATA24, SPATS2L, SPR, SPRR1A, SPTAN1, SPTBN1, SPTBN4, SQOR, SQSTM1, SREK1, SRP14, SRP54, SRP72, SRP9, SRPK1, SRPRA, SRPRB, SRRT,
SRSF1, SRSF11, SRSF2, SRSF3, SRSF4, SRSF5, SRSF6, SRSF7, SRSF9, SSB, SSBP1, SSR1, SSR4, SSRP1, STARD10, STAU1, STING1, STK10, STK3, STK4, STRAP, STRBP, STT3A, STT3B, STXBP1,
STXBP5, SUB1, SUPT5H, SUPV3L1, SURF4, SUSD1, SVOPL, SYK, SYN2, SYNCRIP, SYNE1, TAF15, TAGLN2, TANK, TARDBP, TARS2, TBC1D4, TBK1, TBKBP1, TBL2, TCP1, TDRD5, TECR, TFAM, TFB2M,
TFG, TFPI, TFRC, TGM3, THBS1, THEM6, THRAP3, TIA1, TIAL1, TIMM21, TIMM50, TJP1, TJP2, TLN1, TMBIM4, TMED10, TMED2, TMED9, TMEM109, TMEM192, TMEM214, TMEM259, TMEM33, TMOD2, TMOD3,
TMPO, TNFAIP2, TNIK, TNK1, TNK2, TNPO1, TOP1, TOX4, TP53, TP53BP1, TPD52, TPD52L2, TPI1, TPM3, TPR, TRA2B, TRIM21, TRIM25, TRIM28, TRIM29, TRIM56, TRMT112, TRMT2A, TRMT6, TRMT61A,
TSLIG2, TSLIG3A, TSLIG3B, TSLIG3C, TSN, TSPAN8, TSR1, TTC39B, TUBA1A, TUBA1B, TUBA1C, TUBA4A, TUBA4B, TUBB, TUBB2A, TUBB3, TUBB4B, TUBB6, TUBB8, TUFM, TWF2, U2AF1, U2AF2, U2SURP, UBA52,
UBAP2L, UBASH3B, UBC, UBE2K, UBE2N, UBE2V1, UBE3B, UCHL1, UCK2, UFL1, ULK3, UPF1, USP10, USP39, USP7, UTP14A, UTP23, UTP3, VAMP2, VAPA, VAPB, VARS2, VCP, VPS13A, VPS51,
VSNL1, VTA1, XPO1, XPO5, XPO7, XPOT, XRCC5, XRCC6, XRN2, YARS2, YBEY, YBX1, YBX3, YIPF5, YTHDF1, YTHDF2, YTHDF3, YWHAB, YWHAE, YWHAG, YWHAQ, YWHAZ, ZC3H11A, ZC3H15, ZC3H4,
ZC3HAV1, ZCCHC3, ZCCHC8, ZFP91, ZFR, ZNF326, ZNF787, ZRANB2
